# REACTOME_FORMATION_OF_THE_BETA_CATENIN_TCF_TRANSACTIVATING_COMPLEX

Organism: Mus musculus
Source: MSigDB 2026.2.Mm, Reactome pathways

Formation of the beta-catenin:TCF transactivating complex

Members (24):
- Ash2l (ASH2 like histone lysine methyltransferase complex subunit)
- Bcl9 (B cell CLL/lymphoma 9)
- Bcl9l (B cell CLL/lymphoma 9-like)
- Cdc73 (cell division cycle 73, Paf1/RNA polymerase II complex component)
- Ctnnb1 (catenin beta 1)
- Ep300 (E1A binding protein p300)
- Hdac1 (histone deacetylase 1)
- Kmt2b (lysine (K)-specific methyltransferase 2B)
- Lef1 (lymphoid enhancer binding factor 1)
- Leo1 (Leo1, Paf1/RNA polymerase II complex component)
- Men1 (multiple endocrine neoplasia 1)
- Pygo1 (pygopus 1)
- Pygo2 (pygopus 2)
- Rbbp5 (retinoblastoma binding protein 5, histone lysine methyltransferase complex subunit)
- Smarca4 (SWI/SNF related, matrix associated, actin dependent regulator of chromatin, subfamily a, member 4)
- Tcf7 (transcription factor 7, T cell specific)
- Tcf7l1 (transcription factor 7 like 1 (T cell specific, HMG box))
- Tcf7l2 (transcription factor 7 like 2, T cell specific, HMG box)
- Tert (telomerase reverse transcriptase)
- Tle1 (transducin-like enhancer of split 1)
- Tle2 (transducin-like enhancer of split 2)
- Tle3 (transducin-like enhancer of split 3)
- Tle4 (transducin-like enhancer of split 4)
- Wdr5 (WD repeat domain 5)

Exact source: R-MMU-201722
